Organism: Gallus gallus
Source: Gene Ontology annotations
Aspect: biological process
Evidence codes: IBA biological aspect of ancestor; IEA electronic annotation; ISS sequence or structural similarity

Genes annotated directly (2):
- USP10 (ubiquitin specific peptidase 10): involved in, ISS
- SBNO1 (strawberry notch homolog 1): involved in, ISS

Genes annotated directly: involved in, IEA (35):
- A0A8V0YHD2
- LOC107051449 (beta-arrestin-1)
- PIAS4 (protein inhibitor of activated STAT 4)
- ESR1 (estrogen receptor 1)
- CYLD (CYLD lysine 63 deubiquitinase)
- CD200 (CD200 molecule)
- CACTIN (cactin, spliceosome C complex subunit)
- NLRC5 (NLR family CARD domain containing 5)
- NKIRAS2 (NFKB inhibitor interacting Ras like 2)
- ZC3H12A (zinc finger CCCH-type containing 12A)
- FBXO7 (F-box protein 7)
- TNIP3 (TNFAIP3 interacting protein 3)
- RBX1 (ring-box 1)
- STAT1 (signal transducer and activator of transcription 1)
- ADIPOQ (adiponectin, C1Q and collagen domain containing)
- SIRT1 (sirtuin 1)
- TAX1BP1 (Tax1 binding protein 1)
- NR1D1 (nuclear receptor subfamily 1 group D member 1)
- DAB2IP (DAB2 interacting protein)
- TSPAN6 (tetraspanin 6)
- RHOH (ras homolog family member H)
- PPP2CB (protein phosphatase 2 catalytic subunit beta)
- TANK (TRAF family member associated NFKB activator)
- FAF1 (Fas associated factor 1)
- TLE1 (transducin like enhancer of split 1)
- SNIP1 (Smad nuclear interacting protein 1)
- TRIM28 (tripartite motif containing 28)
- ITCH (itchy E3 ubiquitin protein ligase)
- USP20 (ubiquitin specific peptidase 20)
- NKIRAS1 (NFKB inhibitor interacting Ras like 1)
- IRAK2 (interleukin 1 receptor associated kinase 2)
- PPM1B (protein phosphatase, Mg2+/Mn2+ dependent 1B)
- CASP8 (caspase 8)
- RIOK3 (RIO kinase 3)
- NLRC3 (NLR family CARD domain containing 3)

Genes annotated directly: involved in, IBA (5):
- NFKBIA (NFKB inhibitor alpha)
- PRMT2IP (PRMT2 interacting protein)
- SIVA1 (SIVA1 apoptosis inducing factor)
- NLRX1 (NLR family member X1)
- NFKBIE (NFKB inhibitor epsilon)

Genes annotated directly: involved in, IBA; IEA (5):
OTUD7B TNFAIP3 TNIP1 TRIM59 WDR62

GO term: negative regulation of canonical NF-kappaB signal transduction
Any process that stops, prevents, or reduces the frequency, rate or extent of a canonical NF-kappaB signaling cascade.
Identifier: GO:0043124
Synonyms: down regulation of I-kappaB kinase/NF-kappaB cascade; down-regulation of I-kappaB kinase/NF-kappaB cascade; downregulation of I-kappaB kinase/NF-kappaB cascade; inhibition of I-kappaB kinase/NF-kappaB cascade; negative regulation of I-kappaB kinase/NF-kappaB cascade; negative regulation of I-kappaB kinase/NF-kappaB signaling
Parent terms: is a regulation of canonical NF-kappaB signal transduction; is a negative regulation of intracellular signal transduction
Regulates: negatively regulates canonical NF-kappaB signal transduction
